Signature: StemCell_Lavon10_28genes
Species: Homo sapiens
Database: GeneSigDB
Description: Table 1b. Summary of downregulated miRNAs in SCs and gliomas
Tissue: Stem Cell
Study organism: Human
Platform: miRNA Array
Source paper: PMID 20406893, Table1b1

Genes (27):
MIR203A, MIR154, MIR299, MIR126, MIR129-1, MIR124-1, MIR136, MIR338, MIR328, MIR143, MIR132, MIR128-1, MIR369, MIR137, MIR370, MIR128-2, MIR139, MIR124-2, MIR98, MIR107, MIR133A1, MIR133B, MIR323A, MIR33A, MIR218-1,
MIR153-1, MIR26B
